ARID3C (AT-rich interaction domain 3C)
Homo sapiens, ChEA3 tissue library, urinary

Content: genes co-expressed with the factor in samples of this tissue

Co-expressed genes (300):
NKX3-2, DLX4, UBL4B, FZD9, KRT18P17, FBXL19, GEMIN4, HMX1, CERS1, CDK5R2, CTD-2033A16.2, LRFN1, PLK1, POLD1, FOXB1, MAZ, ZNF807P, LBX1, EN2, FOXO3B, SENP3, PPP4C, EPHA8, AC002310.13, JPH3,
TOB2P1, GSC2, MARK2P9, ZNF473, LHX2, UTF1, DNAAF5, AEN, DAXX, PAQR4, DHX37, ISL2, EDC3, SP9, ZNF598, GBX2, ACTG1P16, TWNK, CDT1, RP5-827C21.1, SHMT2, RP6-186E3.1, KRT18P42, RP11-552E4.2, DCLRE1B,
BHLHA9, RBM20, FEV, SEPTIN7P4, ATF4P4, FEM1AP1, AC002310.11, PRR18, SMG8, RP11-166J5.1, RP5-1128N12.2, ZNF282, TLX3, GNG13, CCT6P4, SETD1A, ADAM11, RARRES2P1, MAPK8IP2, RP11-296L22.7, POM121L8P, CFAP119, ZNF574, CD2BP2, RPS2P52,
FAM90A8, DDX54, ZFP64P1, KRT18P25, HOXC13, POM121L3P, AL050303.12, SEPTIN7P5, FRMD8P1, BCLAF1P1, NUTF2P8, KSR1P1, HOMER2P2, FARSA, AC006538.4, AC090958.1, GRK6, KRT8P30, RP11-496I2.4, HNRNPFP1, RP11-274J15.2, HNRNPCL3, NOC2L, TCOF1, BBC3,
ALG1L14P, HMGB1P48, FRG2EP, GATA4, ZNF703, GPRIN1, RPL5P7, XRCC6P2, TP73, LPCAT2BP, RP11-356O22.4, KCNB2, MYBBP1A, FAM90A9, CEP57L1P1, PNMA2, TIGD3, NKX2-5, PIEZO1P2, DIRAS1, RP11-713C19.2, GBX1, SMIM45, NPAS1, RP11-463C8.4,
NHP2P2, RP11-227D13.2, HASPIN, DUS3L, RPL21P127, TBL3, RP5-837M10.1, RP11-533F5.2, C19orf73, RNF40, TIGD5, MRPS21P6, BRSK2, EIF4A1P7, LINC02693, IRAK1, RP11-361F15.5, FAM90A16, PRRT4, RAC3, THAP10, HNRNPCL4, ATP5MF-PTCD1, AC098826.4, RP11-296P7.4,
RPL4P5, PKMYT1, PRR7, KCNJ18, ESRRAP1, NACC1, ELK1, PELP1, CHCHD2P6, PSMD3, ENTR1, RFC2, ESPL1, DUSP14, NUP188, EIF4BP8, RMI2, CDK4, REEP2, ZNF768, ZNF689, CDCA5, MARS1, ARHGDIA, HCN2,
RPSAP61, B4GALT2, ZNF646, RP11-552O4.2, AC129492.1, UBE2O, AC127383.1, MASTL, MCM2, RP3-469D22.1, TAF5L, RP11-467L19.11, CDK5R1, RP11-405A12.1, SMOC1, INSM1, SLC35F1, RP11-377D9.1, ATP1A3, WDR5, URB2, FEN1, RPRML, ADIPOR1P2, ASF1B,
REXO4, MCM7, FAM90A3, RPL7AP73, PPIAP25, SPINDOC, CASKIN1, C1QL4, DLX1, RP11-6K23.1, PBK, FOXD1, MNX1, POLE3, RACGAP1, TRIM9, MYBL2, FXR2, AC092170.1, BCAR1P1, NKX2-8, TTLL12, PANK4, MKNK2P1, RNPS1P1,
DPF1, CDX2, CTB-14A14.2, UHRF1, CORO7-PAM16, KRT18P8, YBX3, E2F1, B3GALT6, RP11-41L14.1, HSPA8P8, HIRIP3, AHRR, PCNA, XPO6, ZSCAN5C, EIF3B, PPP5C, RP11-424C20.2, USP39, TLCD3A, ZMYND19, AC009299.5, DEAF1, TEDC2,
KATNB1, CNNM1, PRC1, PKD1P6, TIMELESS, ARHGDIG, C9orf40, ORC1, NOP2, GTF3C5, PGGT1BP2, RNASEH2A, BICC1, GPSM1, AC011530.4, UBE2S, HROB, WNT10B, NALF2, CHAF1A, CTU1, ABCF2, POLD2, TRAP1, MED24,
NOC4L, USP5, FBL, AJM1, PRMT2IP, SPATA31F2P, GAPDHP1, CCDC87, SSRP1, NBPF13P, NEMP1, VGLL2, ZBTB2, BYSL, KIF4A, RHBDL3, RRM1, ERFE, LMTK1, CDC45, DLX2, RP11-51L5.3, RANGAP1, SYT3, TMEM250
